Organism: Canis lupus familiaris
Source: Gene Ontology annotations
Aspect: biological process
Evidence codes: IEA electronic annotation

Genes annotated directly (2):
- HGF (hepatocyte growth factor): involved in, IEA
- MET (MET proto-oncogene, receptor tyrosine kinase): involved in, IEA

Further genes annotated to more specific terms (1):
PINK1

GO term: negative regulation of hydrogen peroxide-mediated programmed cell death
Any process that stops, prevents or reduces the frequency, rate or extent of hydrogen peroxide-mediated programmed cell death.
Identifier: GO:1901299
Synonyms: down regulation of hydrogen peroxide-mediated programmed cell death; down-regulation of hydrogen peroxide-mediated programmed cell death; downregulation of hydrogen peroxide-mediated programmed cell death
Parent terms: is a negative regulation of programmed cell death; is a regulation of hydrogen peroxide-mediated programmed cell death
Regulates: negatively regulates hydrogen peroxide-mediated programmed cell death
Child terms with annotated genes: negative regulation of intrinsic apoptotic signaling pathway in response to hydrogen peroxide (1)
